Set: RAF1
Species: Homo sapiens
Database: Harmonizome dataset MSigDB Cancer Gene Co-expression Modules
Description: Raf-1 proto-oncogene, serine/threonine kinase. This gene is the cellular homolog of viral raf gene (v-raf). The encoded protein is a MAP kinase kinase kinase (MAP3K), which functions downstream of the Ras family of membrane associated GTPases to which it binds directly. Once activated, the cellular RAF1 protein can phosphorylate to activate the dual specificity protein kinases MEK1 and MEK2, which in turn phosphorylate to activate the serine/threonine specific protein kinases, ERK1 and ERK2. Activated ERKs are pleiotropic effectors of cell physiology and play an important role in the control of gene expression involved in the cell division cycle, apoptosis, cell differentiation and cell migration. Mutations in this gene are associated with Noonan syndrome 5 and LEOPARD syndrome 2. [provided by RefSeq, Jul 2008] (NCBI Entrez Gene Database, 5894)
Link: http://www.broadinstitute.org/gsea/msigdb/cards/MORF_RAF1
Set type: co-expressed gene
Association: gene-gene associations by co-expression of genes across collections of microarray samples
Measurement: gene expression by microarray or RNA-seq

Genes (145):
- ABR (ABR activator of RhoGEF and GTPase)
- AP3S1 (adaptor related protein complex 3 subunit sigma 1)
- ARFGAP2 (ARF GTPase activating protein 2)
- ATG12 (autophagy related 12)
- ATP6V1F (ATPase H+ transporting V1 subunit F)
- ATXN2L (ataxin 2 like)
- BRD3 (bromodomain containing 3)
- CANX (calnexin)
- CAPRIN1 (cell cycle associated protein 1)
- CAPZA1 (capping actin protein of muscle Z-line subunit alpha 1)
- CAPZB (capping actin protein of muscle Z-line subunit beta)
- CFL1 (cofilin 1)
- CLTC (clathrin heavy chain)
- CNBP (CCHC-type zinc finger nucleic acid binding protein)
- CNOT2 (CCR4-NOT transcription complex subunit 2)
- COX7A2L (cytochrome c oxidase subunit 7A2 like)
- COX8A (cytochrome c oxidase subunit 8A)
- CS (citrate synthase)
- CSNK1D (casein kinase 1 delta)
- CSNK1G2 (casein kinase 1 gamma 2)
- CSNK2B (casein kinase 2 beta)
- CTDNEP1 (CTD nuclear envelope phosphatase 1)
- CUX1 (cut like homeobox 1)
- DDB1 (damage specific DNA binding protein 1)
- DDX39A (DExD-box helicase 39A)
- DDX5 (DEAD-box helicase 5)
- DEK (DEK proto-oncogene)
- DENND4A (DENN domain containing 4A)
- DHPS (deoxyhypusine synthase)
- DHX38 (DEAH-box helicase 38)
- DNAJC7 (DnaJ heat shock protein family (Hsp40) member C7)
- DNAJC8 (DnaJ heat shock protein family (Hsp40) member C8)
- DNPEP (aspartyl aminopeptidase)
- DR1 (down-regulator of transcription 1)
- DRAP1 (DR1 associated protein 1)
- DRG1 (developmentally regulated GTP binding protein 1)
- EIF4A1 (eukaryotic translation initiation factor 4A1)
- EIF4H (eukaryotic translation initiation factor 4H)
- ETF1 (eukaryotic translation termination factor 1)
- FAM168B (family with sequence similarity 168 member B)
- FBXW11 (F-box and WD repeat domain containing 11)
- FOXJ3 (forkhead box J3)
- FUS (FUS DNA/RNA binding protein)
- GMFB (glia maturation factor beta)
- GPAA1 (glycosylphosphatidylinositol anchor attachment 1)
- GPER1 (G protein-coupled estrogen receptor 1)
- GPS2 (G protein pathway suppressor 2)
- H3-3B (H3.3 histone B)
- HADHB (hydroxyacyl-CoA dehydrogenase trifunctional multienzyme complex subunit beta)
- HMGN1 (high mobility group nucleosome binding domain 1)
- HNRNPA1 (heterogeneous nuclear ribonucleoprotein A1)
- HNRNPA2B1 (heterogeneous nuclear ribonucleoprotein A2/B1)
- HNRNPAB (heterogeneous nuclear ribonucleoprotein A/B)
- HNRNPC (heterogeneous nuclear ribonucleoprotein C)
- HNRNPD (heterogeneous nuclear ribonucleoprotein D)
- HNRNPH2 (heterogeneous nuclear ribonucleoprotein H2)
- HNRNPK (heterogeneous nuclear ribonucleoprotein K)
- HNRNPL (heterogeneous nuclear ribonucleoprotein L)
- HNRNPU (heterogeneous nuclear ribonucleoprotein U)
- HTATSF1 (HIV-1 Tat specific factor 1)
- IDH3B (isocitrate dehydrogenase (NAD(+)) 3 non-catalytic subunit beta)
- IDUA (alpha-L-iduronidase)
- IK (IK cytokine)
- ILF2 (interleukin enhancer binding factor 2)
- IST1 (IST1 factor associated with ESCRT-III)
- JTB (jumping translocation breakpoint)
- KBTBD2 (kelch repeat and BTB domain containing 2)
- KDM3B (lysine demethylase 3B)
- KHDRBS1 (KH RNA binding domain containing, signal transduction associated 1)
- LMNB2 (lamin B2)
- MARS1 (methionyl-tRNA synthetase 1)
- MAZ (MYC associated zinc finger protein)
- METAP1 (methionyl aminopeptidase 1)
- MFN2 (mitofusin 2)
- MKRN1 (makorin ring finger protein 1)
- MORC3 (MORC family CW-type zinc finger 3)
- MRPL28 (mitochondrial ribosomal protein L28)
- MRPL9 (mitochondrial ribosomal protein L9)
- NACA (nascent polypeptide associated complex subunit alpha)
- NAP1L4 (nucleosome assembly protein 1 like 4)
- NELFB (negative elongation factor complex member B)
- NFATC2IP (nuclear factor of activated T cells 2 interacting protein)
- NONO (non-POU domain containing octamer binding)
- NUP188 (nucleoporin 188)
- NUP62 (nucleoporin 62)
- OTUB1 (OTU deubiquitinase, ubiquitin aldehyde binding 1)
- OXA1L (OXA1L mitochondrial inner membrane insertase)
- PABPC1 (poly(A) binding protein cytoplasmic 1)
- PABPN1 (poly(A) binding protein nuclear 1)
- PCBP1 (poly(rC) binding protein 1)
- PCBP2 (poly(rC) binding protein 2)
- PCM1 (pericentriolar material 1)
- PDAP1 (PDGFA associated protein 1)
- PLIN3 (perilipin 3)
- POLE3 (DNA polymerase epsilon 3, accessory subunit)
- POLR2A (RNA polymerase II subunit A)
- POLR2C (RNA polymerase II subunit C)
- PPP2CA (protein phosphatase 2 catalytic subunit alpha)
- PPP2R5E (protein phosphatase 2 regulatory subunit B'epsilon)
- PRKAG1 (protein kinase AMP-activated non-catalytic subunit gamma 1)
- PRKCSH (PRKCSH beta subunit of glucosidase II)
- PRMT1 (protein arginine methyltransferase 1)
- PRPF8 (pre-mRNA processing factor 8)
- PTGES3 (prostaglandin E synthase 3)
- PWP1 (PWP1 homolog, endonuclein)
- RAB1A (RAB1A, member RAS oncogene family)
- RAC1 (Rac family small GTPase 1)
- RAF1 (Raf-1 proto-oncogene, serine/threonine kinase)
- RNF4 (ring finger protein 4)
- RPRD2 (regulation of nuclear pre-mRNA domain containing 2)
- SEC61B (SEC61 translocon subunit beta)
- SEC63 (SEC63 protein translocation regulator)
- SET (SET nuclear proto-oncogene)
- SF1 (splicing factor 1)
- SFSWAP (splicing factor SWAP)
- SLC25A3 (solute carrier family 25 member 3)
- SLC25A36 (solute carrier family 25 member 36)
- SMNDC1 (survival motor neuron domain containing 1)
- SNRNP200 (small nuclear ribonucleoprotein U5 subunit 200)
- SRRM1 (serine and arginine repetitive matrix 1)
- SRRT (serrate, RNA effector molecule)
- SRSF4 (serine and arginine rich splicing factor 4)
- SUMO1 (small ubiquitin like modifier 1)
- SUMO2 (small ubiquitin like modifier 2)
- SYNCRIP (synaptotagmin binding cytoplasmic RNA interacting protein)
- TAF9 (TATA-box binding protein associated factor 9)
- TERF2IP (TERF2 interacting protein)
- TIAL1 (TIA1 cytotoxic granule associated RNA binding protein like 1)
- TOR1AIP1 (torsin 1A interacting protein 1)
- TPR (translocated promoter region, nuclear basket protein)
- TRIM28 (tripartite motif containing 28)
- TUG1 (taurine up-regulated 1)
- UBE2D3 (ubiquitin conjugating enzyme E2 D3)
- UBE2I (ubiquitin conjugating enzyme E2 I)
- UBN1 (ubinuclein 1)
- USP7 (ubiquitin specific peptidase 7)
- VAMP7 (vesicle associated membrane protein 7)
- WHR1 (winged helix repair factor 1)
- XPC (XPC complex subunit, DNA damage recognition and repair factor)
- XPO6 (exportin 6)
- YWHAQ (tyrosine 3-monooxygenase/tryptophan 5-monooxygenase activation protein theta)
- YWHAZ (tyrosine 3-monooxygenase/tryptophan 5-monooxygenase activation protein zeta)
- ZC3H15 (zinc finger CCCH-type containing 15)
- ZNF410 (zinc finger protein 410)
- ZZZ3 (zinc finger ZZ-type containing 3)
